Organism: Homo sapiens
Source: HGNC gene groups

Members (22):
TRG TRGC1 TRGC2 TRGJ1 TRGJ2 TRGJP TRGJP1 TRGJP2 TRGV1 TRGV10 TRGV11 TRGV2 TRGV3 TRGV4 TRGV5 TRGV5P TRGV6 TRGV7 TRGV8 TRGV9 TRGVA TRGVB

Gene group: T cell receptor gamma locus at 7p14 (TRG)
The TRG locus at 7p14 contains TRGV (variable) genes, TRGJ (joining) genes and TRGC (constant) genes. References: PMID:24600447.
Identifier: HGNC group 375
Parent terms: subgroup of T cell receptors (TR)
